peptide histaminyltransferase activity
Homo sapiens, Gene Ontology annotations

Catalysis of the reaction: histamine + L-glutaminyl-[protein] = 5-histaminyl-L-glutamyl-[protein].

Identifier: GO:0120299
Parent terms: is a acyltransferase activity, transferring groups other than amino-acyl groups
Aspect: molecular function
Evidence codes: IDA direct assay; IEA electronic annotation

Genes annotated directly (1):
- TGM2 (transglutaminase 2): enables, IDA PMID:23797785; IEA
